Organism: Homo sapiens
Source: CellMarker 2.0
Tissue: Brain
Condition: normal

Marker genes (3):
- SPINK2 (serine peptidase inhibitor Kazal type 2): experiment (PMID 34162860)
- GATA2 (GATA binding protein 2): experiment (PMID 34162860)
- CD34 (CD34 molecule): experiment (PMID 34162860)

Cell type: Hematopoietic cell, Brain
Cell Ontology: CL:0000988
Papers: Tumor-associated hematopoietic stem and progenitor cells positively linked to glioblastoma progression. Nature communications 2021 (PMID 34162860)
